# HOXD3 (homeobox D3)

Organism: Homo sapiens
Source: ChEA3 tissue library, cervix
Content: genes co-expressed with the factor in samples of this tissue

Co-expressed genes (300):
OR8T1P, RAB3A, NRG2, RP1-302G2.5, RP11-193F5.4, ENPP7P7, RP11-322E11.6, OVCA2, SMIM10L2B, FOXD3, C14orf180, ESRRAP2, CSPG4P13, ANTXRL, ALX3, PRPH, HOXA6, RAB40AL, KCTD14, PTCHD3P1, KCNK4, RP11-795F19.5, ENHO, PRR13P1, PAX9,
CALCB, RP11-6B6.3, RP11-23J9.6, SLC25A18, ERICH6, TMEM191B, RP11-123K3.4, RFPL1, TPBGL, KRTAP5-2, RP11-343C2.9, ZP3RP, PLAC9, ABHD16A, RP11-23J9.7, RP11-402G3.5, CTC-250P20.2, AC018804.6, ADIRF, RIOX1, LRCOL1, SLC12A5, RGS5, FOXS1, AC007228.8,
AC025263.3, ITLN2, SSPOP, RP11-301M17.1, RP11-763B22.3, MUC3A, MYBPC1, RBBP4P2, TDH, TRIOBP, AC213203.1, CH17-13I23.3, RAB6C-AS1, FIGNL2, RP11-144C15.1, NKX6-2, GUCY2C, TSSK1B, CFAP99, AC093724.2, SCGB2A2, DSG1, RP11-74M13.5, SMIM10L2A, RP11-81A22.5,
RP11-403P17.5, CTD-2207L17.1, RP11-96C23.11, NRXN1, SIGLEC17P, CCM2L, PGBD4P3, PRAC2, ADGRF5, CH17-385C13.2, AC131097.4, VPS11, CYP4F24P, RFX4, RP11-343C2.7, RP11-182J1.14, GJA5, RP11-690I21.3, RP11-307N16.6, SERGEF, PKHD1L1, AC130709.1, RP11-844P9.2, RPL23AP51, LINC02881,
C1QTNF9B, RP11-141C7.2, PNOC, AP002884.2, FAM238A, HCG22, PARP4P3, CFAP47, LINC02572, DES, CRNN, DEFB109D, AC055876.1, FAM90A2P, OR52V1P, RP11-369J21.13, CDR1, RP4-809F18.1, FAM3D, TTC36, GPAA1P1, ZNF727, HMGN2P35, RP11-266K4.1, CCDC196,
GRIFIN, OR7E101P, FEZF2, H3-7, RP11-613H2.1, RPL13, MIPEPP3, TNNI3K, DIRC3, NUS1P2, FAM90A1, IGKJ2, CALML3, KIF28P, TMEM191A, CC2D2B, TMC3, NKAPP1, RNF186, RP11-574E24.3, SPDYE18, OR5BT1P, ABCB1, TRGV1, CADM3,
ANTXRLP1, ENPP7P2, RSU1P3, MS4A15, TUBA3D, PRSS2, ACSM5, FXYD6, CBR3, SAA2-SAA4, AC016582.2, C3orf85, H3P4, HMGB1P35, AL365273.1, LDC1P, RP11-65B7.2, UBE2Q2P16, IGKJ1, STRIP1, ERICH3, FAM86FP, REG3A, PGAM2, RP4-777O23.3,
PRSS51, ALDH3B2, RP11-73B2.6, ACSM5P1, RP11-166N6.3, PFN1P3, RP11-231C14.6, NTF3, REP15, RAB44, CTD-2285G11.1, RP11-236F9.2, ACSM1, OR5BK1P, GPR79P, RFLNA, RP11-1036E20.7, CSPG4P5, MUC22, ADAMTS19, RP11-404P21.9, PFN1P10, RP11-15B24.3, IGKJ3, PFN1P4,
DEFB109A, UGT2A3, SHISA6, AF011889.5, HMGN2P15, RP11-522B15.6, AC005779.2, KRT1, RP13-33H18.1, DPYS, CEACAM20, AC244489.1, MYCN, MGAM2, LMOD1, AC023908.1, RP11-508N22.9, TRBV27, YWHAEP7, RP11-382B18.5, PAH, SMURF2P1, SYT14P1, ZNF705A, MRPL42P4,
PDE4DIPP4, ACR, FXYD6-FXYD2, ADH1A, ANKRD20A18P, OR2A1, DEFB109B, RP11-505K9.4, BMS1P21, UBE2Q2P6, RP11-206L10.8, PTP4A1P6, AC096579.13, MRPL35P3, RP11-433C9.3, RP5-937E21.8, NOS2, ATE1OSP, MUCL3, TMEM238L, SIGLEC6, CCDC179, TAS2R12P, RTL1, TPTE2,
GS1-259H13.13, KCNJ10, SEC16B, PPP1R2P2, XXBAC-BPG181B23.6, INHCAP, AC012501.3, CAVIN2, TBC1D26, IGSF22, RP11-885B4.2, VWFP1, LIAT1, CD27, UBE2Q2P11, TEX26, RP11-294C11.9, RP11-574K11.31, FXYD2, IDSP1, MBLAC1, CTD-2547E10.6, TMEM61, CTD-2313N18.7, CYP4F25P,
AC004381.8, GOLGA8M, GCSHP3, DLGAP2, RP11-113C12.4, RP11-741G21.1, XXBAC-BPG32J3.20, KRTDAP, CLDN34, RP11-403I13.9, ADH1C, RP11-58C22.1, ADAD2, TCL1B, ARSL, RP1-131F15.2, IGKJ4, HSFY2, RP11-481L19.3, IGHE, CILP, TRIM26BP, RP11-478C6.2, CDX1, ADAM20P1
